Organism: Homo sapiens
Source: Enrichr library Rummagene signatures
Set type: gene sets mined from supplementary tables of open-access papers
Resource: https://rummagene.com/

Labelled down (48):
LPCAT3, SURF4, TELO2, SEPTIN11, PRPF40A, ACTB, RPL17, RUVBL2, USP24, GSS, ELP1, PSMD7, CHCHD3, EIF3L, PSMD1, CEBPZ, UAP1, ATP5PO, DDX6, AFG3L2, RAP2B, ADH5, TRAP1, PIK3R4, SUPT16H,
FKBP10, RTRAF, TFG, TCP1, RPS16, TM9SF4, HMGA1, RPP30, WDR11, CD81, PPAN, TMOD3, HMGCS1, PPAN-P2RY11, VBP1, AK2, TGOLN2, ANPEP, NHERF1, PPP1CA, SLC33A1, PSMA4, UBLCP1

Gene set: PMC9814437-12953 2022 201 MOESM3 ESM.xlsx-Down GO2Protein-Gene Name
Study: PMC9814437
